Organism: Danio rerio
Source: ZFIN single-gene phenotypes, by affected structure or process
Aspect: zebrafish anatomy

Genes whose perturbation gives this phenotype (1):
- bsg (basigin): (decreased amount) AB + MO2-bsg ZDB-PUB-160614-3; (decreased amount) AB + MO1-bsg ZDB-PUB-160614-3

Further genes annotated to more specific terms (6):
- crbn (cereblon)
- cul4a (cullin 4A)
- ext2 (exostosin glycosyltransferase 2)
- nrg2a (neuregulin 2a)
- tbx4 (T-box transcription factor 4)
- tp63 (tumor protein p63)

Phenotype: apical ectodermal ridge
Proliferative region that is part of the developing fin fold or fin.
Identifier: ZFA:0001702
Parent terms: is a proliferative region
Child terms with annotated genes: apical ectodermal ridge pectoral fin bud (4); apical ectodermal ridge median fin fold (1); apical ectodermal ridge pelvic fin bud (1)
